Set: nuclear pore organization
Species: Homo sapiens
Database: Harmonizome dataset GO Biological Process Annotations 2015
Description: A process that is carried out at the cellular level which results in the assembly, arrangement of constituent parts, or disassembly of the nuclear pore. (Gene Ontology, GO_0006999)
Link: http://amigo.geneontology.org/amigo/term/GO:0006999
Set type: biological process

Genes (11):
AHCTF1, NDC1, NUP107, NUP133, NUP153, NUP205, NUP93, NUP98, SEH1L, TMEM33, TPR
